# MP_RETINA_PIGMENT_EPITHELIUM_ATROPHY

Organism: Mus musculus
Source: MSigDB 2026.2.Mm, Mammalian Phenotype Ontology

acquired diminution of the size of the epithelial layer of the retina composed of cells containing pigment granules, associated with wasting as from death and reabsorption of cells, diminished cellular proliferation, decreased cellular volume, pressure, ischemia, malnutrition, reduced function or malfunction, or hormonal changes

Members (10):
Alms1, Apoe, Bmp7, Efemp1, Fat1, Mertk, Nmnat1, Oat, Prkcq, Tmem161b

Exact source: MP:0005548
